microRNA set: chemokine binding (GO:0019956)
Species: Mus musculus
Database: miEAA, GO Annotations indirect mature

microRNAs (2):
mmu-miR-16-5p, mmu-miR-15a-5p
